Organism: Mus musculus
Source: Mouse Genome Informatics, Mammalian Phenotype annotations of single-gene genotypes

Genes whose perturbation gives this phenotype (6):
- Cacna1e (calcium channel, voltage-dependent, R type, alpha 1E subunit): Cacna1e<tm1.1Beck>/Cacna1e<tm1.1Beck> PMID:12154172
- Kcna5 (potassium voltage-gated channel, shaker-related subfamily, member 5): Kcna5<tm1Hket>/Kcna5<tm1Hket> PMID:17055293
- Kcnh6 (potassium voltage-gated channel, subfamily H (eag-related), member 6): Kcnh6<em1Jkya>/Kcnh6<em1Jkya> PMID:30590050; Kcnh6<em2Jkya>/Kcnh6<em2Jkya> PMID:30590050
- Cacna2d1 (calcium channel, voltage-dependent, alpha2/delta subunit 1): Cacna2d1<tm1Aschw>/Cacna2d1<tm1Aschw> PMID:19429829
- Kcnt1 (potassium channel, subfamily T, member 1): Kcnt1<tm1.2Clin>/Kcnt1<tm1.2Clin> PMID:26559620
- Hcn2 (hyperpolarization-activated, cyclic nucleotide-gated K+ 2): Hcn2<tm1Ldw>/Hcn2<tm1Ldw> PMID:12514127

Phenotype: decreased channel response intensity
reduction in the value for changes in the degree of de- or hyperpolarization or number of action potentials in response to a specific stimulus recorded from ion channels
Identifier: MP:0003488
Synonyms: reduced channel response intensity
Parent terms: is a abnormal channel response intensity
